GO term: mitochondrial promoter sequence-specific DNA binding
Species: Xenopus tropicalis
Database: Gene Ontology annotations
Description: Binding to a DNA region that controls the transcription of the mitochondrial DNA.
Identifier: GO:0001018
Parent terms: is a transcription cis-regulatory region binding
Aspect: molecular function
Evidence codes: IBA biological aspect of ancestor

Genes annotated directly (1):
- nedd4 (NEDD4 E3 ubiquitin protein ligase): enables, IBA
